PMC7426400-Data Sheet 1.docx-11-BACH1 BACH1
Homo sapiens, Enrichr library Rummagene transcription factors

Study: PMC7426400
Set type: gene sets mined from supplementary tables of open-access papers
Resource: https://rummagene.com/

Genes (10):
ELK1, ZNF143, JUN, SRF, TCF12, SMARCA4, GATA3, FOSL2, NRF1, CREBBP
